GO term: snRNA processing
Species: Xenopus tropicalis
Database: Gene Ontology annotations
Description: Any process involved in the conversion of a primary small nuclear RNA (snRNA) transcript into a mature snRNA molecule. The primary function of snRNAs is processing pre-messenger RNA in the nucleus. They have also been shown to aid in the regulation of transcription factors (7SK RNA) or RNA polymerase II (B2 RNA), and maintaining the telomeres.
Identifier: GO:0016180
Synonyms: snRNA maturation; snRNA production
Parent terms: is a RNA processing; is a snRNA metabolic process
Child terms with annotated genes: snRNA 3'-end processing (20); snRNA modification (5)
Aspect: biological process
Evidence codes: IBA biological aspect of ancestor; IEA electronic annotation

Genes annotated directly (3):
- ints4 (integrator complex subunit 4): involved in, IBA
- ints10 (integrator complex subunit 10): acts upstream of or within, IEA | involved in, IBA
- ints11 (integrator complex subunit 11): involved in, IBA

Genes annotated directly: acts upstream of or within, IEA (6):
ints9, ints6, ints12, ints6l, ints7, ints2

Further genes annotated to more specific terms (19):
- dkc1 (dyskeratosis congenita 1, dyskerin)
- exosc2 (exosome component 2)
- exosc3 (exosome component 3)
- exosc4 (exosome component 4)
- exosc5 (exosome component 5)
- exosc6 (exosome component 6)
- exosc7 (exosome component 7)
- exosc8 (exosome component 8)
- exosc9 (exosome component 9)
- gcnt4 (glucosaminyl (N-acetyl) transferase 4)
- ints1 (integrator complex subunit 1)
- ints5 (integrator complex subunit 5)
- ints8 (integrator complex subunit 8)
- larp7 (La ribonucleoprotein domain family member 7)
- mepce (methylphosphate capping enzyme)
- nhp2 (NHP2 ribonucleoprotein)
- nop10 (NOP10 ribonucleoprotein)
- toe1 (target of EGR1, exonuclease)
- usb1 (U6 snRNA biogenesis phosphodiesterase 1)
